let-23
Caenorhabditis elegans, WormEnrichr library Gene Interaction Hubs BioGRID 2018

Set type: interaction partners of the named gene

Genes (105):
- lab-2 (Long Arms of the Bivalent protein)
- R10E4.3 (uncharacterized protein)
- lin-40 (DIOX_N domain-containing protein;ELM2 domain-containing protein)
- che-2 (WD_REPEATS_REGION domain-containing protein)
- zyg-9 (Zygote defective protein 9)
- tbp-1 (TATA-box-binding protein)
- hira-1 (Protein HIRA;Protein HIRA-like C-terminal domain-containing protein)
- lin-35 (Retinoblastoma-like protein homolog lin-35)
- par-5 (14-3-3 domain-containing protein;14-3-3-like protein 1)
- pars-1 (proline--tRNA ligase)
- mei-2 (Meiotic spindle formation protein 2)
- clec-154 (pseudo)
- icd-1 (Transcription factor BTF3 homolog)
- sem-4 (Spalt-like protein sem-4)
- prx-5 (TPR_REGION domain-containing protein)
- F59A2.5 (L antigen family member 3)
- lcmt-1 (Leucine carboxyl methyltransferase 1)
- mrt-2 (Cell cycle checkpoint protein RAD1 homolog mrt-2)
- unc-52 (Basement membrane proteoglycan;Basement membrane-specific heparan sulfate proteoglycan core protein;Ig-like domain-containing protein)
- let-502 (Rho-associated protein kinase let-502)
- lin-7 (Protein lin-7 homolog)
- rpl-3 (Large ribosomal subunit protein uL3)
- lag-1 (Suppressor of hairless protein homolog)
- hda-1 (Histone deacetylase 1)
- ccdc-55 (Nuclear speckle splicing regulatory protein 1 homolog)
- vab-2 (Ephrin RBD domain-containing protein)
- yju-2 (Splicing factor YJU2)
- mpk-1 (Mitogen-activated protein kinase mpk-1)
- dab-1 (PID domain-containing protein)
- ceh-32 (Homeobox protein ceh-32)
- dsh-2 (DiSHevelled related)
- pax-3 (Paired box protein 3 homolog)
- cye-1 (G1/S-specific cyclin-E)
- his-71 (Histone H3.3 type 1)
- ZK418.7 (G-protein coupled receptors family 1 profile domain-containing protein)
- ppm-2 (putative protein phosphatase 2C T23F11.1)
- R08E3.3 (CCDC22 N-terminal domain-containing protein)
- mex-5 (Zinc finger protein mex-5)
- gld-1 (Female germline-specific tumor suppressor gld-1)
- F54D5.5 (uncharacterized protein)
- let-60 (Ras protein let-60)
- osm-1 (Intraflagellar transport protein osm-1)
- pdcd-2 (MYND-type domain-containing protein)
- ldb-1 (LIM domain-binding protein 1;LIM interaction domain-containing protein)
- gpc-2 (G protein gamma domain-containing protein)
- nex-1 (Annexin)
- R02F2.1 (Cyclin-like domain-containing protein)
- sel-8 (Protein lag-3)
- ins-17 (Insulin-like peptide 17)
- rad-50 (DNA repair protein rad-50;Zinc-hook domain-containing protein)
- rme-2 (EGF-like domain-containing protein)
- akap-17A (RRM domain-containing protein)
- hmg-1.2 (High mobility group protein 1.2)
- lam-2 (Laminin-like protein lam-2)
- pfd-5 (putative prefoldin subunit 5)
- F48E8.3 (fumarate reductase (NADH))
- unc-62 (Homeobox protein unc-62)
- pal-1 (Homeobox protein pal-1)
- plc-1 (1-phosphatidylinositol 4,5-bisphosphate phosphodiesterase epsilon-1;Phosphoinositide phospholipase C)
- mua-3 (Transmembrane cell adhesion receptor mua-3)
- lin-3 (EGF-like domain-containing protein;Protein lin-3)
- sur-6 (Serine/threonine-protein phosphatase 2A regulatory subunit sur-6)
- dpy-7 (Cuticle collagen dpy-7)
- F08F8.10 (Nuclear transcription factor Y subunit)
- nhr-6 (Nuclear hormone receptor family member nhr-6)
- spn-4 (RRM domain-containing protein)
- ZC155.4 (GP-PDE domain-containing protein)
- sftb-1 (Splicing factor 3B subunit 1 domain-containing protein)
- mec-9 (Kunitz/Bovine pancreatic trypsin inhibitor domain protein)
- lin-37 (uncharacterized protein)
- tig-2 (TGF-beta family profile domain-containing protein)
- chk-1 (Serine/threonine-protein kinase chk-1)
- fmi-1 (Cadherin EGF LAG seven-pass G-type receptor fmi-1)
- sur-2 (Mediator of RNA polymerase II transcription subunit 23)
- scd-2 (ALK tyrosine kinase receptor homolog scd-2)
- mup-4 (Transmembrane matrix receptor MUP-4)
- epi-1 (Laminin-like protein epi-1)
- mog-4 (putative pre-mRNA-splicing factor ATP-dependent RNA helicase mog-4)
- hse-5 (D-glucuronyl C5-epimerase)
- B0361.3 (uncharacterized protein)
- ceh-18 (Homeobox protein ceh-18;POU domain protein)
- npr-15 (Neuropeptide receptor 15)
- pie-1 (Pharynx and intestine in excess protein 1)
- rpb-2 (DNA-directed RNA polymerase II subunit RPB2)
- ist-1 (IRS-type PTB domain-containing protein)
- moc-6 (Molybdopterin synthase sulfur carrier subunit)
- H14A12.3 (Protein rogdi homolog)
- sel-9 (Suppressor/enhancer of lin-12 protein 9)
- pha-4 (Defective pharyngeal development protein 4)
- R02F2.5 (Prion-like-(Q/N-rich)-domain-bearing protein)
- metl-18 (protein-histidine N-methyltransferase)
- C35D10.5 (Ubiquinol-cytochrome c chaperone domain-containing protein)
- F59F5.3 (Protein kinase domain-containing protein)
- mog-3 (Pre-mRNA-splicing factor CWC25 homolog)
- mom-2 (Protein mom-2)
- lin-25 (Protein lin-25)
- utp-11 (putative U3 small nucleolar RNA-associated protein 11)
- W06F12.3 (non-specific serine/threonine protein kinase)
- did-2 (Charged multivesicular body protein 1b)
- rps-14 (Small ribosomal subunit protein uS11)
- toc-1 (similar to Transporter Of divalent Cations)
- sod-1 (Superoxide dismutase)
- itr-1 (Inositol 1,4,5-trisphosphate receptor itr-1)
- cdk-12 (Cyclin-dependent kinase 12)
- emb-30 (Abnormal embryogenesis protein 30)
